THRB (thyroid hormone receptor beta)
Homo sapiens, ChEA3 tissue library, brain

Content: genes co-expressed with the factor in samples of this tissue

Co-expressed genes (300):
HLF, PRKCB, AK5, FRMPD4, GABRB2, KCNQ5, KCNC2, SV2B, GRIN2A, GDA, KCNMA1, VSNL1, CHN1, CREG2, IPCEF1, RXFP1, SLC4A10, SCN2A, NEGR1, MEF2C, KCNH1, GABRA1, RAPGEF4, DLGAP1, KCNA2,
C1orf115, SERPINI1, KCNS2, PEX5L, SPARCL1, GRM5, SYN2, TMOD2, NAPB, ZNF365, NECAB1, BRINP2, CALM1, UNC13A, STXBP5L, ERICH3, CAMK2A, SCN8A, REPS2, SORL1, HPCAL4, RGS4, JAKMIP1, RGS7BP, PIK3R1,
PTPRT, SYT1, NALCN, CBLN2, DOCK3, KCTD16, ARHGAP20, MYO5A, C11orf87, HCN1, ITPR1, MAP1A, HIVEP2, DLG2, PDE2A, CRACDL, PLCB1, OPCML, MRTFB, GLS, CADM2, GABRG2, KIAA1549L, ATP2B2, MYRIP,
VXN, RBFOX1, KCNB1, KRT222, NR3C2, SLC24A2, GFOD1, HTR2A, ST8SIA3, FBXW7, PLPPR4, GPRASP1, SHC3, TESPA1, CNTN1, NAP1L2, RASGRF2, PREPL, SPTBN1, GRIA2, PHF24, RGS7, NRXN1, HS6ST3, SNAP25,
GPR179, SLC60A1, PPP3R1, LMO3, CNKSR2, ACSL6, TRHDE, LRRK2, ARHGAP26, HSPA12A, VSTM2A, PPP2R2C, ATRNL1, NGEF, RYR2, FRRS1L, STXBP5, DNAJC6, LONRF2, AJAP1, PTER, C1QL3, PAK1, GABRA2, ZDHHC23,
PRKCE, OLFM1, LMO4, SGTB, SYT16, YWHAH, GABRA4, RAPGEF5, PI4KA, PCDHGC5, GABARAPL1, NLK, GUCY1B1, OTOGL, GABRG1, CHRM3, SULT4A1, CAMK1D, CDKL5, PPP1R16B, ARHGAP32, TLN2, TNR, PRKACB, SERTM1,
PDZD2, MAP3K5, RAB11FIP4, CCDC85A, FMN1, LDB2, RAB6B, ARFGEF3, DIRAS2, ANKS1B, DDN, SAMD12, RIMS1, DOCK9, ADAM22, IDS, UNC80, GLT1D1, KCNH5, AKAP11, ARHGEF9, KALRN, SGIP1, SVOP, PRNP,
SLC7A14, LNX1, FAM81A, RASGRF1, SCN2B, SMARCA2, SYP, CALM3, SMIM43, DOK6, LRFN5, CYRIA, SOWAHA, SYNE1, PSD3, CACNG3, PPP4R4, GAS7, ATP2B3, TACC1, MOAP1, LRP1B, RASGEF1A, GABBR2, KIF5C,
TAFA1, DCAF6, DNM3, UNC13C, NSF, VIPR1, CTNNA2, CHL1, ADCY1, OSBPL1A, LRTM2, PITPNM3, OXR1, GRIA3, ANK2, ARHGEF12, CPEB3, CACNB4, KIAA0513, PPFIA2, MTURN, PCLO, MEPE, ATP2B1, EPS15,
TSPOAP1, IGIP, ADGRF5, MYCBP2, GPR61, GRIN2B, MAPK10, RORB, PPP3CA, BTBD8, SNPH, MBNL2, KIF5A, ADCY2, SLC1A2, SCN3B, TCEAL6, SCN1A, CRYM, KCNJ9, C4orf50, RIMS3, TAFA2, SOWAHB, COBL,
KBTBD11, LMBRD2, CNNM1, GUCY1A2, ENC1, ATXN1, EPHB6, OPTN, PNMA2, DLGAP2, KIAA0319, SYNPO, ZNF483, CBLN4, ZNF831, DCLK1, TTLL7, PPP3CB, RAB3C, ATP9A, HTR5A, RAP1GAP2, PNMA8B, RPH3A, SHISAL1,
FREM3, STX1A, CAMKK1, ATP8A1, CABP1, VPS13D, NCS1, GAD2, STUM, SLC6A1, CHIC1, SIRPA, PURA, SLC8A1, TMEM132D, CACNA1I, SUSD4, EFR3A, BSN, NRN1, PDE8B, CHRM1, SYT7, ABR, KCNK1
